Organism: Homo sapiens
Source: Enrichr library BioPlanet 2019
Set type: genes taking part in a curated pathway
Resource: https://tripod.nih.gov/bioplanet/

Genes (9):
- ARHGAP39 (Rho GTPase activating protein 39)
- CDC42 (cell division cycle 42)
- GPC1 (glypican 1)
- RAC1 (Rac family small GTPase 1)
- ROBO1 (roundabout guidance receptor 1)
- SLIT2 (slit guidance ligand 2)
- SRGAP1 (SLIT-ROBO Rho GTPase activating protein 1)
- SRGAP2 (SLIT-ROBO Rho GTPase activating protein 2)
- SRGAP3 (SLIT-ROBO Rho GTPase activating protein 3)

Set: Inactivation of Cdc42 and Rac
